Organism: Mus musculus
Source: miEAA, NPInter mature

microRNAs (4):
mmu-miR-362-5p, mmu-miR-146a-5p, mmu-miR-500-3p, mmu-miR-146b-5p

microRNA set: Sirt7
